# ZNF512B (zinc finger protein 512B)

Organism: Homo sapiens
Source: ChEA3 tissue library, innate immunity
Content: genes co-expressed with the factor in samples of this tissue

Co-expressed genes (300):
TCF3, TNPO2, MTA1, SMARCA4, SOX12, HNRNPD, NSD2, SSRP1, PRRC2B, B4GALT2, ZBTB12, GSE1, ARHGAP33, PTPRS, SMARCC1, ILF3, HNRNPU, SCRIB, UBTF, ADD1, LRP8, ODF2, PATZ1, ADGRA3, IPO9,
NONO, WASF1, PTK7, DDX42, CHD3, HNRNPUL1, ABL1, CLSTN1, PABPC1, MATCAP1, SDK2, SLC25A23, NPR2, ZFTA, HNRNPA3, CSNK1E, CHST10, DROSHA, CSNK2A1, HNRNPR, PCBP2, RAC3, CADM4, ZBTB18, NUCKS1,
MAGED1, PIP4K2B, RERE, GOLGA2P7, MTSS2, UBE2O, ANKRD11, ADGRL1, PKP4, TPM2, GNAS, RPL7L1, PNN, PKD1, MPRIP, SMARCC2, SETD5, YLPM1, DIPK1B, UBFD1, HNRNPA2B1, SYNGAP1, BCL9, ABCA2, AFF3,
PCDHGC3, SERBP1, ARHGAP35, BCR, CIZ1, MATR3, PLPPR3, UNC119B, ABCA3, PODXL2, KDM1A, MSL1, CHAMP1, SLIT1, NFATC4, PHF14, EIF4ENIF1, RAB11FIP3, ACACA, OBSL1, ANP32A, GNB1, HNRNPA1, CDK2AP1, SF3B2,
NUMA1, LARP1, PCBP4, NAA40, RCCD1, PDXP, STK36, NLGN2, NR2F2, SALL2, ASPNAT, ATAT1, DTX3, MEX3A, MLLT11, AGAP2, PLXNB1, KDM3B, DDX17, CORO2B, DCHS1, CGREF1, HNRNPA0, NASP, GPT2,
TARDBP, PFKM, TP53BP1, DENND5B, CHD7, SETBP1, TOMM20, KCTD3, HDAC2, LRRC4B, KDM4B, AP2B1, IFT140, CACNB1, B4GALNT4, PALM, RPRD1A, GRIK5, ADNP, HMGB1, PTPN11, SLC22A17, CBX1, ATP1A3, MAGED4,
ADGRB2, PLXNB3, SEC63, HNRNPDL, DOK4, SNPH, AUTS2, NSMF, DAB2IP, FBXO45, NFIX, KCTD15, SLC25A36, CLSTN3, ZNF521, SUPT16H, NUDT3, CNTFR, SOCS7, BRSK1, SOBP, TMEM8B, STMN3, TMTC4, ADCY6,
FHL1, LUC7L2, SH3BP4, IFT172, ZNF532, SHC3, MSI2, ZNF853, PARD3, MEGF8, ZEB1, SGCE, CACNG7, CDK5R1, CACNG4, SV2A, SOX2, TOP2B, MTCL1, SBK1, CASC3, APC2, DPYSL4, APBA2, SET,
SLC35E2B, MAGED4B, SEPTIN2, EVI5L, SMO, RAB3A, TSPYL4, DBN1, DPYSL5, CLIP3, CBX5, DDR1, ADAM22, ZNF423, CROCC, NAP1L1, MAPK8IP1, NKAIN1, RAB40B, PPFIA3, SEPTIN5, ATCAY, SACS, TMEM59L, SRSF1,
RAB6B, TNRC18, PPM1E, CENPV, KCNQ3, PLCG1, KCNQ2, BRSK2, USP22, KIF3C, COPG2, HNRNPH1, GNAO1, CASTOR3P, ARHGEF25, KIF26B, SLAIN1, ROBO1, SEMA5B, L1CAM, CKAP5, B3GAT1, PDZD4, KIF1A, PTPRF,
RBFOX2, GPRASP2, B4GAT1, EXTL3, CNIH2, PPFIA4, HMGB3, SMC3, POU3F3, MAP4, ZFYVE9, CRMP1, CASKIN1, IGDCC4, AGAP1, FGF11, NACAD, ECE1, AEBP1, MOXD1, TSPAN11, NUAK1, PCDHGB4, DACT1, SEPTIN3,
NRXN2, EFNB3, RALGPS1, APLP1, CHD4, NF1, SHC2, NYAP1, PCDHGB6, RCOR2, LSM14B, MCF2L, SOX4, FMN2, SLC25A4, PHF2, LMNB2, UBE2QL1, NDRG4, ARK2C, PCDHB2, PCGF2, ERC2, KLHL13, HMGN1
